Organism: Danio rerio
Source: Gene Ontology annotations
Aspect: biological process
Evidence codes: IEA electronic annotation

Genes annotated directly: involved in, IEA (5):
ora3.1, tas2r201.1, tas2r202, tas2r203, tas2r3

GO term: detection of chemical stimulus involved in sensory perception of bitter taste
The series of events required for a bitter taste stimulus to be received and converted to a molecular signal.
Identifier: GO:0001580
Synonyms: bitter taste detection; perception of bitter taste, detection of chemical stimulus; perception of bitter taste, sensory transduction of chemical stimulus; sensory detection of bitter taste; sensory detection of chemical stimulus during perception of bitter taste; sensory transduction of bitter taste
Parent terms: is a detection of chemical stimulus involved in sensory perception of taste; part of sensory perception of bitter taste
